# prion disease pathway

Organism: Homo sapiens
Source: Rat Genome Database Pathway Ontology annotations
Evidence codes: IEA electronic annotation

Prion disease - any of a group of fatal, transmissible neurodegenerative diseases caused by abnormalities of prion protein metabolism, which may result from mutations in the prion protein gene or from infection with pathogenic isoforms of the protein.  Characteristics include neuronal loss, gliosis, and extensive vacuolization of the cerebral cortex. Prion diseases may be sporadic, inherited as an autosomal dominant trait, or acquired. Human diseases include Creutzfeldt-Jakob disease, Gerstmann-Strussler syndrome, fatal familial insomnia, and kuru

Genes annotated directly: IEA from KEGG (35):
- PRKACA (protein kinase cAMP-activated catalytic subunit alpha)
- PRKACB (protein kinase cAMP-activated catalytic subunit beta)
- C9 (complement C9)
- IL1A (interleukin 1 alpha)
- HSPA1A (heat shock protein family A (Hsp70) member 1A)
- C8A (complement C8 alpha chain)
- MAP2K2 (mitogen-activated protein kinase kinase 2)
- SOD1 (superoxide dismutase 1)
- NCAM1 (neural cell adhesion molecule 1)
- IL6 (interleukin 6)
- PRKX (protein kinase cAMP-dependent X-linked catalytic subunit)
- PRNP (prion protein (Kanno blood group))
- C8B (complement C8 beta chain)
- C1QA (complement C1q A chain)
- C8G (complement C8 gamma chain)
- STIP1 (stress induced phosphoprotein 1)
- C7 (complement C7)
- C1QB (complement C1q B chain)
- ELK1 (ETS transcription factor ELK1)
- LAMC1 (laminin subunit gamma 1)
- MAP2K1 (mitogen-activated protein kinase kinase 1)
- PRKACG (protein kinase cAMP-activated catalytic subunit gamma)
- C6 (complement C6)
- C5 (complement C5)
- NCAM2 (neural cell adhesion molecule 2)
- IL1B (interleukin 1 beta)
- NOTCH1 (notch receptor 1)
- BAX (BCL2 associated X, apoptosis regulator)
- FYN (FYN proto-oncogene, Src family tyrosine kinase)
- CCL5 (C-C motif chemokine ligand 5)
- C1QC (complement C1q C chain)
- EGR1 (early growth response 1)
- MAPK3 (mitogen-activated protein kinase 3)
- HSPA5 (heat shock protein family A (Hsp70) member 5)
- MAPK1 (mitogen-activated protein kinase 1)

Identifier: PW:0000019
Synonyms: prion protein disease pathway; spongiform encephalopathy pathway; transmissible spongiform encephalopathy pathway
Parent terms: is a neurodegenerative pathway
